GO term: positive regulation of protein polymerization
Species: Drosophila melanogaster
Database: Gene Ontology annotations
Description: Any process that activates or increases the frequency, rate or extent of the process of creating protein polymers.
Identifier: GO:0032273
Synonyms: up regulation of protein polymerization; up-regulation of protein polymerization; upregulation of protein polymerization
Parent terms: is a positive regulation of protein-containing complex assembly; is a regulation of protein polymerization
Regulates: positively regulates protein polymerization
Child terms with annotated genes: positive regulation of actin filament polymerization (7); positive regulation of microtubule polymerization (8)
Aspect: biological process
Evidence codes: IBA biological aspect of ancestor

Genes annotated directly (1):
- ringer (ringmaker): involved in, IBA

Further genes annotated to more specific terms (15):
- chb (chromosome bows)
- DAAM (Dishevelled Associated Activator of Morphogenesis)
- dia (diaphanous)
- IRSp53 (Insulin receptor substrate 53 kDa)
- Jupiter (jupiter)
- Mms19 (Mms19)
- Mnat9 (microtubule-associated Nat9)
- mora (morgana)
- msps (mini spindles)
- mv (mauve)
- nod (no distributive disjunction)
- p38b (p38b MAP kinase)
- sals (sarcomere length short)
- Vrp1 (Verprolin 1)
- Whamy (WHAMM and JMY related)
